Transcription factor: HMGA2 (high mobility group AT-hook 2)
Species: Homo sapiens
Database: ChEA3, Enrichr query co-occurrence library
Content: the 300 genes that most often appear with the factor in gene lists submitted for enrichment analysis

Co-occurring genes (299):
CCND1, AURKB, MYC, DUSP6, PXDN, FOSL1, EGR1, SERPINE1, NCOA3, HMGA1, THBS1, DUSP4, BHLHE40, CD44, LRIG1, FN1, HOOK2, RRM2, CDK6, ETS1, CCN1, JUN, TOP2A, PHLDA1, SOX9,
CDKN1A, COL4A1, CCNA2, EMP1, INHBA, PMAIP1, NT5E, SOX4, FOS, TNC, EGFR, CCND2, BIRC5, PLAU, GATD3, ARL4C, TGFBR2, DUSP5, IGFBP3, PLK1, TPM1, FHL2, DDIT4, IER3, CDC20,
PTGS2, CXXC1, IGF2BP2, CCN2, SMAD3, COL4A2, SERPINE2, MKI67, VIM, FST, CDK1, CDC25A, DLEC1, CAV1, VCAN, DDR2, IGF2BP3, PLAUR, COL1A1, MYBL2, FANCA, LOXL2, HAS2, LIF, RAI14,
GJA1, SPRY4, BCL2, TGFBI, TRIB1, AKAP12, ERRFI1, ETV1, MEST, SGK1, UBE2C, ANXA1, CCNB1, ITGA6, RUNX1, TGM2, NES, SPRY2, TIMP3, COL5A1, IGF1R, ETV4, TUBB6, DKK1, CNTN1,
NRP1, NELL2, JAG1, KLF4, CENPF, PRSS23, ID2, ENC1, PLK2, MET, VEGFA, SFRP1, SEMA3A, CALD1, HMOX1, LTBP1, BCAT1, MCM3, SLC7A11, AXL, FGFR1, EPHA2, E2F7, CCL2, EFNB2,
LPAR1, NR2F2, ZFP36L1, MYO10, SERPINB8, PMEPA1, LAMC2, TES, LMNB1, NUSAP1, FSCN1, EDN1, HBEGF, CDH2, MTHFD2, DCBLD2, MT2A, WNT5A, SMIM29, LGALS1, TINAGL1, TNFRSF12A, RUNX2, KIF14, KIF20A,
TGFB2, LOX, RGS2, FLNB, CCNB2, FSTL1, MICAL2, UHRF1, ID3, AURKA, KIF2C, HMGB2, SPARC, DTL, NAV2, ITGA2, DUSP12, TM4SF1, GDF15, TIMP2, TPX2, ID1, IGF2BP1, FBN1, PRNP,
ADAM12, GLI2, ETV5, MYLK, STMN1, PODXL, HHAT, NRG1, ATF3, CYP1B1, GADD45B, MECOM, ACTN1, NFIB, CENPE, PBK, CDC6, ANXA2, DDAH1, KIF23, STC2, NFIA, POLR1G, ICAM1, NDRG1,
KIF11, COL5A2, SLC20A1, ADM, IGFBP5, TAGLN, APP, PDGFA, EREG, PPARG, GADD45A, COL12A1, SOCS2, ANLN, FBN2, PSAT1, MARCKS, CDH11, MAP1B, MCM7, IRS2, CELSR1, CXCR4, COL18A1, KLF6,
DPYSL3, MELK, MMP2, CEMIP2, STC1, EXT1, PHGDH, SEMA3C, CEP55, RND3, SOX11, BMP4, CHEK2, CAVIN1, DLGAP5, IGFBP4, ALCAM, PLA2G4A, POLR1B, PDGFC, TNFAIP3, CPA4, CCNE2, STAT1, PRC1,
PLAT, TCF7L2, SLC2A3, TRIB3, MYL9, F2R, HOOK1, CEBPD, AHNAK, PRDM1, GRB10, GPRC5A, FGFR2, RHOB, TRAF3, ITGA5, HMMR, COL1A2, ADAMTS1, ASPM, FAT1, PALLD, CADM1, DPYSL2, ZEB2,
FOXM1, SLC2A1, PKN1, ADAM19, MEF2C, KRT18, S100A4, ABCA1, PTP4A3, BUB1B, ELOVL6, PCDH7, MCM10, IRS1, PRRX1, APOE, ZFHX3, SOX2, SLIT2, COL3A1, CXCL12, UPP1, HIF1A, PLPP3
